# combined malonic and methylmalonic acidemia

Organism: Mus musculus
Source: Alliance of Genome Resources disease annotations
Evidence codes: IEA electronic annotation

An organic acidemia characterized by elevated levels of methylmalonic acid and malonic acid in body fluids typically resulting in developmental delay and failure to thrive in children and neurological symptoms in adults that has material basis in homozygous or compound heterozygous mutation in ACSF3 on 16q24.3.

Associated genes (1):
- Acsf3 (acyl-CoA synthetase family member 3): implicated via orthology, IEA based on ACSF3 (Hsa)

Identifier: DOID:0111263
Synonyms: ACSF3-related disorder; CMAMMA; combined malonic and methylmalonic aciduria
Parent terms: is a autosomal recessive disease; is a organic acidemia
